SPMIP9 (Homo sapiens): relations recorded in MSigDB transcription factor motif sets

SPMIP9 has its expression controlled by LMO2; POU3F1; RXRA; TCF3; ZEB1.